Organism: Homo sapiens
Source: miEAA, NPInter mature

microRNAs (69):
- hsa-miR-103a-2-5p
- hsa-miR-107
- hsa-miR-1183
- hsa-miR-1236-3p
- hsa-miR-1244
- hsa-miR-130a-3p
- hsa-miR-130b-3p
- hsa-miR-137-3p
- hsa-miR-142-3p
- hsa-miR-148a-3p
- hsa-miR-148b-3p
- hsa-miR-152-3p
- hsa-miR-15a-3p
- hsa-miR-15b-3p
- hsa-miR-16-1-3p
- hsa-miR-16-2-3p
- hsa-miR-188-3p
- hsa-miR-195-3p
- hsa-miR-199a-3p
- hsa-miR-199b-3p
- hsa-miR-19a-3p
- hsa-miR-19b-1-5p
- hsa-miR-20a-3p
- hsa-miR-217-5p
- hsa-miR-25-3p
- hsa-miR-29a-3p
- hsa-miR-301a-3p
- hsa-miR-301b-3p
- hsa-miR-3129-5p
- hsa-miR-3183
- hsa-miR-32-3p
- hsa-miR-323a-3p
- hsa-miR-338-3p
- hsa-miR-33a-3p
- hsa-miR-33b-3p
- hsa-miR-340-3p
- hsa-miR-363-3p
- hsa-miR-367-3p
- hsa-miR-374b-3p
- hsa-miR-424-3p
- hsa-miR-4295
- hsa-miR-454-3p
- hsa-miR-497-3p
- hsa-miR-518a-3p
- hsa-miR-519a-3p
- hsa-miR-519b-3p
- hsa-miR-519c-3p
- hsa-miR-527
- hsa-miR-548a-5p
- hsa-miR-548b-3p
- hsa-miR-548c-3p
- hsa-miR-548d-3p
- hsa-miR-548h-5p
- hsa-miR-548i
- hsa-miR-548j-5p
- hsa-miR-548k
- hsa-miR-548l
- hsa-miR-548w
- hsa-miR-551a
- hsa-miR-551b-3p
- hsa-miR-586
- hsa-miR-6838-5p
- hsa-miR-711
- hsa-miR-802
- hsa-miR-877-3p
- hsa-miR-885-3p
- hsa-miR-92a-1-5p
- hsa-miR-92b-3p
- hsa-miR-93-3p

microRNA set: SEL1L3
